Organism: Xenopus tropicalis
Source: Gene Ontology annotations
Aspect: molecular function
Evidence codes: IBA biological aspect of ancestor; IEA electronic annotation

Genes annotated directly (1):
- sgsh: enables, IEA; IBA

GO term: N-sulfoglucosamine sulfohydrolase activity
Catalysis of the reaction: N-sulfo-D-glucosamine + H2O = D-glucosamine + sulfate.
Identifier: GO:0016250
Synonyms: N-sulphoglucosamine sulphohydrolase activity
Parent terms: is a hydrolase activity, acting on sulfur-nitrogen bonds
